microRNA set: GCUCAGU
Species: Gallus gallus
Database: miEAA, miRBase Seed family mature

microRNAs (1):
gga-miR-222b-5p
